Organism: Homo sapiens
Source: Harmonizome dataset GeneRIF Biological Term Annotations
Set type: biological term
Association: gene-biological term associations from literature-supported statements describing functions of genes
Measurement: association by literature curation

Genes (67):
AVP FABP3 ADAMTS14 MIR126 TGFB1 LPA RETN MIR328 PON1 TNNT2 IL1B ADAMTS13 CHRM2 MIR497 ACE EDN1 TP53 LIPG CTLA4 MMP8 CLU TTN CYP2C19 IL6 IL1A
C4B P2RY12 ACVR1 HMOX1 TFPI TNNI3 CXCL10 MIRLET7B NPPB MMP2 IL10 AGT ADAMTS2 F11 ALDH2 ADIPOQ APOA1 GJA4 MIR30A CD14 NOS3 BSG IL18 CYBA F3
HGF POSTN ADAMTS3 GP1BA CRP MMP9 TEK AGTR1 HSPD1 THBD ADRB1 TLR4 MIR195 CHI3L1 LEP PON2 ICAM1

Gene list: ami
